Organism: Mus musculus
Source: Mouse Genome Informatics, Mammalian Phenotype annotations of single-gene genotypes

Genes whose perturbation gives this phenotype (2):
- Mocos (molybdenum cofactor sulfurase): Mocos<em2(IMPC)Ics>/Mocos<em2(IMPC)Ics> PMID:35372998
- Cldn4 (claudin 4): Cldn4<tm1.1Yham>/Cldn4<tm1.1Yham> PMID:23284964

Phenotype: abnormal kidney pelvis urothelium morphology
any structural anomaly of the epithelial lining of the luminal space of the kidney pelvis
Identifier: MP:0011336
Synonyms: abnormal kidney pelvis endothelium morphology; abnormal kidney pelvis urothelial lining morphology; abnormal renal pelvis urothelium morphology
Parent terms: is a abnormal urothelium morphology; is a abnormal kidney pelvis morphology
